Therapeutic Target Database, preclinical target

Drugs by highest clinical status
Preclinical: BNC-102

Function: Receptor for R-spondins that potentiates the canonical Wnt signaling pathway and is involved in the formation of various organs. Upon binding to R-spondins (RSPO1, RSPO2, RSPO3 or RSPO4), associates with phosphorylated LRP6 and frizzled receptors that are activated by extracellular Wnt receptors, triggering the canonical Wnt signaling pathway to increase expression of target genes. In contrast to classical G-protein coupled receptors, does not activate heterotrimeric G-proteins to transduce the signal. Its function as activator of the Wnt signaling pathway is required for the development of various organs, including liver, kidney, intestine, bone, reproductive tract and eye. May also act as a receptor for norrin (NDP), such results however require additional confirmation in vivo. Required during spermatogenesis to activate the Wnt signaling pathway in peritubular myoid cells. Required for the maintenance of intestinal stem cells and Paneth cell differentiation in postnatal intestinal crypts. Acts as a regulator of bone formation and remodeling. Involved in kidney development; required for maintaining the ureteric bud in an undifferentiated state. Involved in the development of the anterior segment of the eye. Required during erythropoiesis. Also acts as a negative regulator of innate immunity by inhibiting TLR2/TLR4 associated pattern-recognition and proinflammatory cytokine production. Plays an important role in regulating the circadian rhythms of plasma lipids, partially through regulating the rhythmic expression of MTTP (By similarity).
Class: G-protein coupled receptor 1 family
Synonyms: G-protein coupled receptor 48
Gene: LGR4
Target: G-protein coupled receptor 48 (LGR4)
